Organism: Gallus gallus
Source: Gene Ontology annotations
Aspect: biological process
Evidence codes: IBA biological aspect of ancestor; IDA direct assay; IEA electronic annotation; TAS traceable author statement

Genes annotated directly (1):
- ACACA (acetyl-CoA carboxylase alpha): involved in, TAS PMID:6119314; IDA PMID:8870677; IEA; IBA

Genes annotated directly: involved in, IBA (10):
- LOC420486 (mycocerosic acid synthase-like)
- ACSM5 (acyl-CoA synthetase medium-chain family member 5)
- ACSM3 (acyl-CoA synthetase medium-chain family member 3)
- LOC121106957 (estradiol 17-beta-dehydrogenase 8-like)
- LOC771362 (pancreatic triacylglycerol lipase-like)
- PNLIPRP3 (pancreatic lipase related protein 3)
- PNLIPRP1 (pancreatic lipase related protein 1)
- ACSM4 (acyl-CoA synthetase medium-chain family member 4)
- LIPG (lipase G, endothelial type)
- LOC121106941 (estradiol 17-beta-dehydrogenase 8-like)

Genes annotated directly: involved in, IEA (12):
A0A8V1A6N8, ABCD2, ACOT8, ACSF3, ACSL4, EHHADH, ELOVL2, ELOVL5, ELOVL6, HACD3, NDUFAB1, SCP2

Genes annotated directly: involved in, IBA; IEA (4):
- LPL (lipoprotein lipase)
- ACLY (ATP citrate lyase)
- MCAT (malonyl-CoA-acyl carrier protein transacylase)
- LIPC (lipase C, hepatic type)

Genes annotated directly: involved in, IEA; IBA (4):
ACACB, FASN, MLYCD, OXSM

Further genes annotated to more specific terms (30):
- ABHD1 (abhydrolase domain containing 1)
- ABHD2 (abhydrolase domain containing 2)
- ABHD3 (abhydrolase domain containing 3)
- ACOT7 (acyl-CoA thioesterase 7)
- ACSBG1 (acyl-CoA synthetase bubblegum family member 1)
- ALOX5 (arachidonate 5-lipoxygenase)
- CD74 (CD74 molecule)
- DAGLB (diacylglycerol lipase beta)
- DECR2 (2,4-dienoyl-CoA reductase 2, peroxisomal)
- ELOVL4
- ELOVL7
- GSTM2 (glutathione S-transferase mu 2 (muscle))
- HACD1 (3-hydroxyacyl-CoA dehydratase 1)
- HACD2 (3-hydroxyacyl-CoA dehydratase 2)
- HACD4 (3-hydroxyacyl-CoA dehydratase 4)
- HSD17B12 (hydroxysteroid (17-beta) dehydrogenase 12)
- HSDL1 (hydroxysteroid dehydrogenase like 1)
- LIAS (lipoic acid synthetase)
- LOC424491
- MIF (macrophage migration inhibitory factor)
- OLAH (oleoyl-ACP hydrolase)
- PLA2G10 (phospholipase A2 group X)
- PLA2G4A (phospholipase A2 group IVA)
- PTGES2 (prostaglandin E synthase 2)
- PTGES3 (prostaglandin E synthase 3)
- PTGS1 (prostaglandin-endoperoxide synthase 1 (prostaglandin G/H synthase and cyclooxygenase))
- PTGS2 (prostaglandin-endoperoxide synthase 2)
- SCD (stearoyl-CoA desaturase)
- SCD5 (stearoyl-CoA desaturase 5)
- TBXAS1 (thromboxane A synthase 1)

GO term: fatty acid biosynthetic process
The chemical reactions and pathways resulting in the formation of a fatty acid, any of the aliphatic monocarboxylic acids that can be liberated by hydrolysis from naturally occurring fats and oils. Fatty acids are predominantly straight-chain acids of 4 to 24 carbon atoms, which may be saturated or unsaturated; branched fatty acids and hydroxy fatty acids also occur, and very long chain acids of over 30 carbons are found in waxes.
Identifier: GO:0006633
Synonyms: fatty acid anabolism; fatty acid biosynthesis; fatty acid formation; fatty acid synthesis
Parent terms: is a fatty acid metabolic process; is a lipid biosynthetic process; is a monocarboxylic acid biosynthetic process
Child terms with annotated genes: unsaturated fatty acid biosynthetic process (17); lipoate biosynthetic process (1); fatty acid elongation (11); long-chain fatty acid biosynthetic process (6); very long-chain fatty acid biosynthetic process (10); short-chain fatty acid biosynthetic process (1); medium-chain fatty acid biosynthetic process (6); monounsaturated fatty acid biosynthetic process (1)
